GTEx eQTL 2025
Organism: Homo sapiens
Source: Harmonizome
Significance values for all gene-SNP pairs testing likelihood that SNP affects gene expression

PSG4 (chr19_43205646_C_T_b38; SNP on Chromosome 19 (Genotype Tissue Expression, rs35783805))
KANK3 (chr19_8330565_C_T_b38; SNP on Chromosome 19 (Genotype Tissue Expression, rs4332847))
RNF24 (chr20_4066071_T_C_b38; SNP on Chromosome 20 (Genotype Tissue Expression, rs6116178))
CZIB (chr1_53201293_T_G_b38; SNP on Chromosome 1 (Genotype Tissue Expression, rs3766759))
TELO2 (chr16_1508914_C_T_b38; SNP on Chromosome 16 (Genotype Tissue Expression, rs73495693))
CCDC127 (chr5_204100_A_G_b38; SNP on Chromosome 5 (Genotype Tissue Expression, rs9312961))
TNFRSF25 (chr1_6491632_C_T_b38; SNP on Chromosome 1 (Genotype Tissue Expression, rs3007429))
MYOM2 (chr8_2134028_G_C_b38; SNP on Chromosome 8 (Genotype Tissue Expression, rs62480001))
MRPL51, VAMP1 (chr12_6493256_C_T_b38; SNP on Chromosome 12 (Genotype Tissue Expression, rs3180589))
PEX5 (chr12_7213985_CTG_C_b38; SNP on Chromosome 12 (Genotype Tissue Expression, rs200081407))
CNOT9 (chr2_218629915_T_C_b38; SNP on Chromosome 2 (Genotype Tissue Expression, rs588770))
PRMT7 (chr16_68350136_T_C_b38; SNP on Chromosome 16 (Genotype Tissue Expression, rs11075672))
RFWD3 (chr16_74632736_G_C_b38; SNP on Chromosome 16 (Genotype Tissue Expression, rs4072450))
EIF5AL1 (chr17_7304878_C_T_b38; SNP on Chromosome 17 (Genotype Tissue Expression, rs4796398))
GSDMC (chr8_129732841_T_C_b38; SNP on Chromosome 8 (Genotype Tissue Expression, rs4571702))
SNX11 (chr17_48048616_C_G_b38; SNP on Chromosome 17 (Genotype Tissue Expression, rs2285863))
FAM228B (chr2_24135916_C_T_b38; SNP on Chromosome 2 (Genotype Tissue Expression, rs10188130))
SPIRE2, FANCA (chr16_89819984_C_G_b38; SNP on Chromosome 16 (Genotype Tissue Expression, rs11076633))
KLK2, KLK4 (chr19_50870643_A_C_b38; SNP on Chromosome 19 (Genotype Tissue Expression, rs12974899))
MICA (chr6_31410451_C_CCT_b38; SNP on Chromosome 6 (Genotype Tissue Expression))
SLC35F4 (chr14_57797209_A_G_b38; SNP on Chromosome 14 (Genotype Tissue Expression, rs1956696))
PILRA, PILRB (chr7_100308677_C_T_b38; SNP on Chromosome 7 (Genotype Tissue Expression, rs111689538))
GTF2H1 (chr11_18329176_C_CATT_b38; SNP on Chromosome 11 (Genotype Tissue Expression, rs4150549))
DOC2B (chr17_184074_T_C_b38; SNP on Chromosome 17 (Genotype Tissue Expression, rs3764454))
ESRRB (chr14_76314472_C_T_b38; SNP on Chromosome 14 (Genotype Tissue Expression, rs11626073))
DRC7 (chr16_57717504_G_T_b38; SNP on Chromosome 16 (Genotype Tissue Expression, rs28638789))
NGF (chr1_115330730_TCACTC_T_b38; SNP on Chromosome 1 (Genotype Tissue Expression, rs66486371))
RPP40 (chr6_4995574_C_G_b38; SNP on Chromosome 6 (Genotype Tissue Expression, rs728151))
METTL27 (chr7_73838570_A_G_b38; SNP on Chromosome 7 (Genotype Tissue Expression, rs4484569))
SPIN2B (chrX_57084384_C_T_b38; SNP on Chromosome X (Genotype Tissue Expression, rs150103))
